Structure: denticle row 5
Species: Drosophila melanogaster
Database: Alliance of Genome Resources curated wild-type expression
Description: Fifth anterior-most denticle row of the ventral denticle belt.
Identifier: FBbt:00005206
Parent terms: is a denticle row

Genes expressed here (2):
- shot (short stop): (embryonic stage 17, immunohistochemistry) PMID:20332154; (embryonic stage 16, immunohistochemistry) PMID:20332154; 1 more
- sr (stripe): (embryonic stage, immunohistochemistry) PMID:20332154
